Organism: Caenorhabditis elegans
Source: WormBase anatomy annotations

Genes expressed here (6):
- egl-18 (Putative transcription factor egl-18): WBPaper00004833
- elt-6 (Transcription factor elt-6): WBPaper00004833
- hcp-3 (Histone H3-like centromeric protein hcp-3): uncertain, WBPaper00005281
- hlh-2 (Helix-loop-helix protein hlh-2): WBPaper00002826
- pes-1 (Forkhead box protein pes-1): WBPaper00001926
- ten-1 (EGF-like domain-containing protein;Teneurin-1;Tox-GHH domain-containing protein): WBPaper00025239

Genes expressed here: WBPaper00040986 (33):
- hsp-3 (Heat shock 70 kDa protein C)
- attf-2 (AT hook Transcription Factor family)
- sdz-28 (BTB domain-containing protein)
- eor-1 (C2H2-type domain-containing protein;Zinc finger protein)
- gadr-1 (pseudo)
- nfyb-1 (Nuclear transcription factor Y subunit nfyb-1)
- R144.3 (C2H2-type domain-containing protein)
- lsy-27 (Zinc finger protein lsy-27)
- die-1 (C2H2-type domain-containing protein)
- isw-1 (Chromatin-remodeling complex ATPase chain isw-1)
- fkh-4 (Forkhead box protein fkh-4)
- hlh-26 (Helix-loop-helix protein 26)
- sdc-2 (Sex determination and dosage compensation protein sdc-2)
- B0310.2 (C2H2-type domain-containing protein;Putative zinc finger protein B0310.2)
- moe-3 (CCCH-type zinc finger protein moe-3)
- mep-1 (MOG interacting and ectopic P-granules protein 1)
- T22C8.3 (C2H2-type domain-containing protein)
- ceh-27 (Homeobox domain-containing protein)
- lin-13 (Zinc finger protein lin-13)
- ZK185.1 (C2H2-type domain-containing protein;Coiled-coil domain-containing protein 52)
- skr-8 (Skp1-related protein)
- ceh-36 (Homeobox protein ceh-36)
- C25D7.10 (TPT domain-containing protein)
- egl-27 (Egg-laying defective protein 27;GATA-type domain-containing protein)
- tbx-11 (Putative T-box protein 11)
- aptf-4 (Transcription factor aptf-4)
- dpl-1 (Transcription factor dpl-1)
- mml-1 (BHLH domain-containing protein;Protein WBSCR14 homolog)
- hmg-1.2 (High mobility group protein 1.2)
- glp-1 (glp-1/Notch intracellular domain)
- F16B12.6 (DUF7747 domain-containing protein)
- ceh-21 (Homeobox protein ceh-21)
- hlh-3 (Helix-loop-helix protein 3)

Structure: ABplpapa
embryonic cell
Identifier: WBbt:0006087
Parent terms: is a embryonic cell
